Organism: Drosophila melanogaster
Source: Alliance of Genome Resources disease annotations
Evidence codes: IEA electronic annotation

Associated genes (1):
- wupA (wings up A): implicated via orthology, IEA based on TNNI3 (Hsa)

Disease: familial restrictive cardiomyopathy 1
A restrictive cardiomyopathy that has material basis in heterozygous mutation in the TNNI3 gene on chromosome 19q13.42.
Identifier: DOID:0111425
Synonyms: RCM1; restrictive cardiomyopathy 1
Parent terms: is a restrictive cardiomyopathy
